Organism: Canis lupus familiaris
Source: Gene Ontology annotations
Aspect: biological process
Evidence codes: IBA biological aspect of ancestor; IEA electronic annotation

Genes annotated directly (4):
- NAPA (NSF attachment protein alpha): involved in, IBA; IEA
- STX1B (syntaxin 1B): involved in, IEA
- SYNGR3 (synaptogyrin 3): involved in, IEA
- NAPB (NSF attachment protein beta): involved in, IBA; IEA

GO term: regulation of synaptic vesicle priming
Any process that modulates the frequency, rate or extent of synaptic vesicle priming. Synaptic vesicle priming is the formation of SNARE-containing complexes, bringing synaptic vesicle membrane and plasma membranes into close proximity and thereby facilitating membrane fusion.
Identifier: GO:0010807
Parent terms: is a regulation of protein-containing complex assembly
Regulates: regulates synaptic vesicle priming
